GO term: glycosphingolipid binding
Species: Macaca mulatta
Database: Gene Ontology annotations
Description: Binding to glycosphingolipid, a compound with residues of sphingoid and at least one monosaccharide.
Identifier: GO:0043208
Parent terms: is a sphingolipid binding; is a glycolipid binding
Child terms with annotated genes: ganglioside binding (4)
Aspect: molecular function
Evidence codes: IEA electronic annotation

Genes annotated directly (1):
- PLEKHA8 (pleckstrin homology domain containing A8): enables, IEA

Further genes annotated to more specific terms (4):
- CLIP3 (CAP-Gly domain containing linker protein 3)
- PSAP (prosaposin)
- RTN4R (reticulon 4 receptor)
- EPDR1 (ependymin related 1)
